# 2',4'-Dihydroxychalcone CTD 00002476

Organism: Homo sapiens
Source: Enrichr library DSigDB
Set type: genes related to a drug: targets, kinase assay hits, perturbation signatures and literature links
Resource: http://tanlab.ucdenver.edu/DSigDB/DSigDBv1.0/

Genes (12):
- ABCB1 (ATP binding cassette subfamily B member 1)
- ALOX15 (arachidonate 15-lipoxygenase)
- BIRC5 (baculoviral IAP repeat containing 5)
- CASP3 (caspase 3)
- HPGD (15-hydroxyprostaglandin dehydrogenase)
- TDP1 (tyrosyl-DNA phosphodiesterase 1)
- UGT1A1 (UDP glucuronosyltransferase family 1 member A1)
- UGT1A10 (UDP glucuronosyltransferase family 1 member A10)
- UGT1A7 (UDP glucuronosyltransferase family 1 member A7)
- UGT1A8 (UDP glucuronosyltransferase family 1 member A8)
- UGT1A9 (UDP glucuronosyltransferase family 1 member A9)
- VDR (vitamin D receptor)
